# GO0006352 dna dependent transcription initiation

Organism: Mus musculus
Source: miEAA, miRWalk GO mature

microRNAs (14):
mmu-let-7c-5p mmu-mir-100 mmu-miR-17-5p mmu-miR-181a-5p mmu-miR-190a-5p mmu-miR-26a-5p mmu-miR-297a-5p mmu-miR-30e-5p mmu-miR-324-3p mmu-miR-340-5p mmu-miR-362-5p mmu-miR-449a-5p mmu-miR-451a mmu-miR-709
